# Pulmonary function decline

Organism: Homo sapiens
Source: Harmonizome dataset GWAS Catalog SNP-Phenotype Associations
Set type: phenotype
Association: gene-phenotype associations by manual GWAS curation
Measurement: genetic association by data aggregation from genome-wide association and other genetic association studies

Genes (17):
- TUSC3 (tumor suppressor candidate 3)
- RPS28P1 (ribosomal protein S28 pseudogene 1)
- SVEP1 (sushi, von Willebrand factor type A, EGF and pentraxin domain containing 1)
- PCDH15 (protocadherin related 15)
- PLXNA4 (plexin A4)
- SLC24A3 (solute carrier family 24 member 3)
- DEUP1 (deuterosome assembly protein 1)
- ANK1 (ankyrin 1)
- DLEU1 (deleted in lymphocytic leukemia 1)
- CTNND2 (catenin delta 2)
- PRKCE (protein kinase C epsilon)
- AGL (amylo-alpha-1,6-glucosidase and 4-alpha-glucanotransferase)
- GNGT1 (G protein subunit gamma transducin 1)
- CSMD1 (CUB and Sushi multiple domains 1)
- CNTLN (centlein)
- KANK1 (KN motif and ankyrin repeat domains 1)
- HERC5 (HECT and RLD domain containing E3 ubiquitin protein ligase 5)

Link: https://www.ebi.ac.uk/gwas/search?query=Pulmonary function decline
